# CD8+ Effector Memory T 3 CL0001050

Organism: Homo sapiens
Source: Enrichr library Azimuth Cell Types 2021
Set type: marker genes of a cell type
Resource: https://azimuth.hubmapconsortium.org/

Genes (10):
CCL5, CD8A, CD8B, GNLY, GZMK, HOPX, ITGB1, KLRD1, NKG7, YBX3
